16110340-Table2
Homo sapiens, Harmonizome dataset GeneSigDB Published Gene Signatures

Study: PMID:16110340
Link: http://genesigdb.org/genesigdb/signaturedetail.jsp?signatureId=16110340-Table2
Set type: PubMedID
Association: gene-PubMedID associations by PubMedID of publication reporting gene signature
Measurement: association by data aggregation

Genes (52):
ABCA1, ABI1, ADH1A, ADM, APOA2, AS3MT, ATP6AP1, B2M, BRD2, C1R, CAT, CHIC2, CKS1B, COMT, DBI, DDX5, DEGS1, EPB41L4B, FNTA, GAS1, GNMT, HERPUD1, HGD, HMGCS2, HSD17B12,
HSP90AB1, IDH1, IER2, IGFBP1, LIPC, MEST, MKNK2, MSRB1, MTCH2, OAT, PCK1, PLIN2, PSMA6, PTP4A2, RAB11A, RABGGTB, RNF10, RNF11, SERINC3, SERPINA1, STUB1, TPST2, TXN, UGCG, UOX,
WNT5A, YWHAE
